# nectar

Organism: Homo sapiens
Source: Harmonizome dataset TISSUES Text-mining Tissue Protein Expression Evidence Scores
Set type: tissue
Association: protein-tissue associations from automated text-mining of biomedical literature
Measurement: association by text-mining

A sweet liquid that is secreted by the nectaries of a plant and is the chief raw material of honey. (BRENDA Tissue and Enzyme Source Ontology, BTO_0000537)

Genes (164):
PIGY, C20orf144, CSPP1, SKAP2, MYB, ZNF346, IL21R, DERA, GOT1L1, RPS16, HGS, SPAG1, ADGRG6, SNN, RNASET2, COLQ, FBLIM1, MVD, RBBP9, HK1, MRC1, GPT2, CAPN1, CPT2, FGD1,
BLOC1S6, TARBP2, GBE1, NKX6-2, CS, WWOX, LXN, GPT, PCSK2, MGAM, C21orf91, MLN, TRIM37, AGPS, CBS, CORT, EFNB1, WDFY2, CAT, VCP, PFKM, MATK, OSTC, LAX1, INA,
INS, GPX1, GPX5, ZBTB32, GPX4, MMP11, PSTPIP1, ZNF347, NOX1, BRIX1, EEF2, VAT1, SI, DICER1, FYRD1, ADH5, IRF6, CHM, PRRC2A, SOD2, ZNF410, GPI, GML, GSR, TSC2,
RUVBL1, PPP1R12A, ALB, PLS1, INPP4B, C1QTNF12, MUSTN1, CSN1S1, POLG2, INSR, PER1, HPGDS, AFG2A, ITGA2, APOLD1, CLK1, FEZF1, ACAA2, ANPEP, CTSC, NUTF2, FLNA, GSTA4, MARS1, ZNF224,
PSD, ARPP21, GOT1, TRIM47, ANXA5, GFER, NPY1R, GOT2, COPS2, NBPF1, ACOT13, AADAT, ARHGDIB, GSTA3, FEZF2, GSTA2, GSTA1, HAND1, PGLS, METAP2, TSPO, STING1, SMPD1, CA10, TSKU,
ENO3, CAND2, REEP5, IMPA1, TAF8, CDH4, GET4, MCOLN1, MTSS1, CFI, SH3BP5, PTPRN2, MPO, DLD, IFITM2, RAB8A, CASP3, CRP, TRDN, MRE11, LYZ, GCDH, GGT2P, PPIF, KRT3,
SUMF2, FEN1, GGT1, FGF7, CA2, F2, TXNIP, GPANK1, ALAS1, FOXG1, PIK3CG, SCX, CFB, RPTOR
